dorsal spinal cord development
Macaca mulatta, Gene Ontology annotations

The process whose specific outcome is the progression of the dorsal region of the spinal cord over time, from its formation to the mature structure. The dorsal region of the mature spinal cord contains neurons that process and relay sensory input.

Identifier: GO:0021516
Parent terms: is a animal gross anatomical part developmental process; part of spinal cord development
Child terms with annotated genes: spinal cord association neuron differentiation (2)
Aspect: biological process
Evidence codes: IBA biological aspect of ancestor; IEA electronic annotation

Genes annotated directly (2):
- DAAM2 (dishevelled associated activator of morphogenesis 2): involved in, IEA
- DRAXIN (dorsal inhibitory axon guidance protein): involved in, IBA; IEA

Further genes annotated to more specific terms (2):
LHX1, LHX5
